# GO0033598 mammary gland epithelial cell proliferation

Organism: Rattus norvegicus
Source: miEAA, miRWalk GO mature

microRNAs (4):
rno-miR-15a-5p, rno-miR-16-5p, rno-miR-290, rno-miR-322-5p
